Organism: Homo sapiens
Source: SMPDB, Enrichment Map gene sets

Genes (21):
- DHCR24 (24-dehydrocholesterol reductase)
- TM7SF2 (transmembrane 7 superfamily member 2)
- PMVK (phosphomevalonate kinase)
- FDFT1 (farnesyl-diphosphate farnesyltransferase 1)
- FDPS (farnesyl diphosphate synthase)
- EBP (EBP cholestenol delta-isomerase)
- MSMO1 (methylsterol monooxygenase 1)
- SC5D (sterol-C5-desaturase)
- MVK (mevalonate kinase)
- ACAT2 (acetyl-CoA acetyltransferase 2)
- SQLE (squalene epoxidase)
- IDI1 (isopentenyl-diphosphate delta isomerase 1)
- NSDHL (NAD(P) dependent 3-beta-hydroxysteroid dehydrogenase NSDHL)
- LIPA (lipase A, lysosomal acid type)
- MVD (mevalonate diphosphate decarboxylase)
- GGPS1 (geranylgeranyl diphosphate synthase 1)
- HSD17B7 (hydroxysteroid 17-beta dehydrogenase 7)
- HMGCR (3-hydroxy-3-methylglutaryl-CoA reductase)
- CYP51A1 (cytochrome P450 family 51 subfamily A member 1)
- LSS (lanosterol synthase)
- SOAT1 (sterol O-acyltransferase 1)

Pathway: Hyper-IgD Syndrome
Identifier: SMP0000509
